# ZNF7 (zinc finger protein 7)

Organism: Homo sapiens
Source: ChEA3 tissue library, colon
Content: genes co-expressed with the factor in samples of this tissue

Co-expressed genes (300):
TRIM72 SLC27A5 XPNPEP3 WDR31 AGO3 ASB3 TMEM212 ATXN3 HELB ZBTB8A TMEM45A SLC35E3 WDPCP ADAMTSL3 KIAA1328 ZNF8 MAB21L3 NME7 FAM221A RPS6KA5 RNFT2 CA5A C12orf76 ZNF26 TMEM192
ZNF850 ZBTB8B DNTTIP2 NEDD4 SCAI FTO RP11-307A17.2 FAM228B MORC4 ODF2L TAF8 CFAP74 C15orf40 TRIM73 CNKSR3 ZNF431 AP1M1 SCLY LRRC57 ORC4 ZNF554 TSPAN10 SAG CCDC125 MTO1
INTU SFXN2 MMS22L MTRFR METTL21A RPAP2 CCDC90B MYLK3 SHISA9 WTIP NPFFR1 RP11-586D19.1 CCDC122 ASTN2 NRDE2 KPNA5 ZNF445 FAM227A CFAP54 HINFP ZNF766 ZNF793 ATP9B PGBD4 MLANA
SCAND2P CCDC150 XRCC2 ZNF527 ZNF670-ZNF695 ZNF557 MIPOL1 ZNF665 ZNF70 FAM241A OLA1P3 ZNF347 KCNG4 LYRM4 TMEM182 ZNF562 USP8 CYSLTR1 GRAMD4P3 HNRNPA1P54 ZNF726 ZNF506 ZBTB25 TCF23 GABPB2
TYW5 SMAD2 ZNF383 ZSCAN30 ZNF382 ZNF765 KCNB1 USP49 LINC02210 GEMIN6 CTD-2521M24.4 CMSS1 RAD51D FEM1A DHODH C5AR2 KYNU DNAAF1 SLC36A2 RP11-111M22.2 TMEM116 SSTR2 CRX CYB5R5 TTC7B
ACBD7 ZNF426 AC110926.4 CEACAM22P STK33 TCEANC2 MPV17L LIN28A RP4-701O16.5 ZNF490 DENND2C HTN1 C2orf81 SFT2D2 RILPL1 CFAP97D1 CSPG4P12 MIR9-1HG RNF115 NKAP SOD2 STK3 ZNF713 FRK RP11-169L17.3
RP11-536C10.3 GSTO2 HAP1 DRC8 LRCH3 AL023806.1 CHST12 P2RX5-TAX1BP3 SCD5 CYP1A2 TBC1D32 TRMT10B CLN5 SLC4A5 HNRNPA1P40 DNAL1 AS3MT PKD1L2 ARSG ANKLE2 IRGQ TRIM41 ZC3H8 SVOP TRUB2
RP11-47I22.4 CYP4F8 KCNJ6 RP11-570L14.1 ZNF714 HTN3 CYP3A43 ZNG1E FBXL18 GPALPP1 NANOG MORN3 SKA1 LDHAL6CP KLRD1 S100PBP ZNF519 ZNF891 RP11-124D2.7 RP5-1000K24.2 MDM4 CA5B ALG11 MAS1 ICA1L
TMEM120B RIPPLY3 METTL8 HHLA1 KAT7 MEIOC TCTN1 CACNA1A ZNF283 KIR3DX1 FSIP2 ZNF791 PAAF1 TEX9 IGHVII-30-43 CTC-539A10.7 RILPL2 ZNF620 CIMIP5 ZDHHC15 RBM28 SPEF2 AC017081.1 AC017081.3 DNAJC10
ANKLE1 AF111168.1 HEMK1 ZNF788P ADAM32 IFT81 DLEU1 ZNF543 KIF6 AC004813.1 ZNF419 GALR1 EYS ZNF225 ZNF774 MCF2L2 FAM153CP ARL10 YWHAQP5 LYRM7 EIF4E AP4S1 TERB1 ADGRD2 CHAF1B
HYPK CMC2 IFT22 CATSPERG CCDC30 ELMOD1 CEP43 HOGA1 PLEKHD1 ZFP14 ZNF37A AC109486.1 AC005176.2 RPP14 UNC80 THAP6 TFAP4 INO80C ZNF556 C4orf36 GVQW1 RP11-10O17.1 AL354828.1 ZNF66 YAF2
ZNF200 GOLGA6L22 KCNA7 SRGAP1 AC111200.2 CTC-281F24.3 LCLAT1 CCDC144A METTL2B POU5F2 RPAIN SEC14L6 ZNF814 AC156455.2 CFAP251 CFAP92 MSH5 OPA3 PLA2G2C ABCA13 OR7D2 QTMAN NEK5 KIAA2012 ZNF483
